Organism: Rattus norvegicus
Source: Rat Genome Database Pathway Ontology annotations
Evidence codes: ISO sequence orthology

Genes annotated directly: ISO from SMPDB (37):
Ada, Adcy10, Adsl, Adss2, Ak1, Ampd1, Aprt, Atad1, Atic, Dguok, Entpd5, Entpd8, Gart, Gda, Gmpr, Gmps, Gucy1a2, Gucy1b1, Guk1, Hprt1, Impdh1, Itpa, Nme6, Nt5c2, Nudt2,
Nudt5, Paics, Pde10a, Pde4d, Pfas, Pnp, Ppat, Prps1l1, Rrm1, Rrm2, Txn1, Xdh

Pathway: Kelley-Seegmiller syndrome pathway
Identifier: PW:0001938
Synonyms: HPRT deficiency pathway; partial hypoxanthine guanine phosphoribosyltransferase deficiency pathway
Parent terms: is a gout pathway
